negative regulation of miRNA-mediated gene silencing
Xenopus laevis, Gene Ontology annotations

A process that decreases the rate, frequency, or extent of gene silencing by a microRNA (miRNA).

Identifier: GO:0060965
Synonyms: negative regulation of gene silencing by microRNA; negative regulation of gene silencing by miRNA
Parent terms: is a regulation of miRNA-mediated gene silencing; is a negative regulation of post-transcriptional gene silencing by regulatory ncRNA
Regulates: negatively regulates miRNA-mediated post-transcriptional gene silencing
Child terms with annotated genes: negative regulation of miRNA processing (1)
Aspect: biological process
Evidence codes: ISS sequence or structural similarity

Genes annotated directly (3):
- dnd1.L (DND microRNA-mediated repression inhibitor 1 L homeolog): acts upstream of or within, ISS
- fmr1.L (fragile X messenger ribonucleoprotein 1 L homeolog): acts upstream of or within, ISS
- fmr1.S (fragile X messenger ribonucleoprotein 1 S homeolog): acts upstream of or within, ISS

Further genes annotated to more specific terms (1):
bcdin3d.L
